Gene set: mitotic sister chromatid segregation (GO:0000070)
Species: Caenorhabditis elegans
Database: WormEnrichr library Coexpression Predicted GO Biological Process 2018
Set type: genes predicted for the term from their co-expression with genes already linked to it

Genes (113):
spd-5, hira-1, ama-1, let-418, ced-9, rsa-2, smc-4, hcp-4, gon-4, rha-1, let-711, emb-5, hcp-2, rod-1, cyk-4, npp-8, sftb-1, hcf-1, hat-1, rnr-1, bmk-1, dsh-2, ccar-1, xpo-1, prp-8,
pole-1, pola-1, mtr-4, tim-1, pig-1, snrp-200, atm-1, orc-1, ergo-1, apc-1, ani-1, ubr-5, lem-4, zyg-9, apr-1, phf-10, lin-35, ctf-4, swsn-2.2, skp-1, smgl-2, zyg-12, wee-1.3, pold-1, scc-3,
spt-16, rga-3, nmy-2, kle-2, dna-2, lin-13, glp-1, ubq-1, zen-4, mut-7, unc-71, spdl-1, mcm-7, sin-3, mes-4, mcm-10, mel-28, aspm-1, mre-11, hcp-6, srgp-1, nasp-2, athp-2, thoc-2, rgr-1,
spt-5, lex-1, dcr-1, hsr-9, npp-6, arid-1, klp-18, top-2, efl-1, him-17, capg-1, apc-17, hcp-1, fcd-2, lin-5, msh-6, npp-5, trr-1, npp-21, sep-1, dpy-28, ect-2, npp-10, drsh-1, evl-14,
npp-3, mcd-1, sdc-1, plk-1, scc-1, isw-1, ulp-2, npp-14, him-1, klp-19, npp-15, mcm-4, icp-1
